establishment of protein localization to membrane
Schizosaccharomyces pombe, Gene Ontology annotations

The directed movement of a protein to a specific location in a membrane.

Identifier: GO:0090150
Synonyms: establishment of protein localisation in membrane; establishment of protein localization in membrane
Parent terms: is a establishment of protein localization; is a localization within membrane
Child terms with annotated genes: protein targeting to membrane (31); protein import into peroxisome membrane (3); protein insertion into membrane (47); establishment of protein localization to plasma membrane (15); extraction of mislocalized protein from membrane (2)
Aspect: biological process
Evidence codes: IEA electronic annotation

Genes annotated directly (3):
- get1 (GET complex subunit Get1): involved in, IEA
- sgt2 (SGT2 family TPR repeat-containing protein): involved in, IEA
- tim23 (TIM23 translocase complex subunit Tim23): involved in, IEA

Further genes annotated to more specific terms (90):
- srp102 (signal recognition particle receptor beta subunit Srp102)
- pex3 (peroxin-3 peroxisome import protein)
- pex16 (Pex16 family peroxisome import protein)
- mim2 (protein mim2)
- pat10 (protein pat10)
- btf3 (nascent polypeptide-associated complex beta subunit)
- bcs1 (iron-sulfur protein assembly ATPase)
- sec62 (translocation subcomplex subunit Sec62)
- srp14 (signal recognition particle subunit Srp14)
- emc1 (protein Emc1)
- erf4 (palmitoyltransferase complex subunit Erf4)
- yta4 (ATPase Msp1)
- pfa3 (palmitoyltransferase Pfa3)
- chc1 (clathrin heavy chain Chc1)
- ptb1 (geranylgeranyltransferase type 2 beta subunit Ptb1)
- sec65 (RNA-binding signal recognition particle subunit Sec65)
- bch1 (ChAPs family protein)
- srp72 (signal recognition particle subunit Srp72)
- sam50 (sorting and assembly machinery complex subunit Sam50)
- sec61 (translocon alpha subunit Sec61)
- get3 (GET complex ATPase subunit Get3)
- ste24 (zinc metalloprotease Ste24)
- sil1 (protein Sil1)
- srp54 (RNA-binding signal recognition particle subunit Srp54)
- shr3 (chaperone protein Shr3)
- srp101 (signal recognition particle receptor alpha subunit Srp101)
- sss1 (translocon gamma subunit Sss1)
- srp21 (signal recognition particle subunit Srp21)
- grp2 (Golgi GRIP domain protein Grp2)
- mdm10 (Mdm10/Mdm12/Mmm1 complex subunit Mdm10)
- emc6 (protein Emc6)
- snd302 (pho88 family protein)
- SPOM_SPBP4H10.12 (protein with a role in ER insertion of tail-anchored membrane proteins)
- erf2 (palmitoyltransferase Erf2)
- gea1 (guanyl-nucleotide exchange factor)
- mba1 (respiratory complex assembly protein)
- cta4 (P-type calcium transport ATPase Cta4)
- emc7 (protein Emc7)
- akr1 (palmitoyltransferase Akr1)
- mdm12 (ERMES complex subunit MDM12)
- pex19 (protein Pex19)
- mim1 (MIM complex subunit Mim1)
- rga7 (Rho-type GTPase-activating protein Rga7)
- emc10 (protein Emc10)
- apl4 (AP-1 complex subunit gamma)
- pfa5 (palmitoyltransferase Pfa5)
- tim9 (Tim9-Tim10 complex subunit Tim9)
- mtx1 (metaxin 1)
- SPOM_SPBC3E7.11C (DNAJ domain-containing protein type Caj1/Djp1)
- sec67 (translocation subcomplex subunit Sec72)
- tom5 (TOM complex subunit Tom5)
- swf1 (palmitoyltransferase Swf1)
- emc4 (chaperone EMC4)
- mmm1 (ERMES complex subunit Mmm1)
- egd2 (nascent polypeptide-associated complex alpha subunit Egd2)
- ypt3 (Rab11 family GTPase Ypt3)
- apm1 (AP-1 complex subunit mu)
- gpp74 (VPS74p family protein)
- apl2 (AP-1 adaptor complex beta subunit Apl2)
- SPOM_SPBC2G5.01 (Ca(2+) binding protein)
- cox18 (protein Cox18)
- grp1 (GRIP domain-containing protein)
- tom20 (TOM complex subunit Tom20)
- tom6 (uncharacterized protein)
- sec6102 (translocon subunit Sec61-like protein)
- tom40 (TOM complex subunit Tom40)
- mrs6 (Rab geranylgeranyltransferase escort protein)
- srp68 (putative signal recognition particle subunit protein)
- oxa102 (translocase Oxa101)
- vas2 (AP-1 complex subunit sigma)
- oca3 (TPR repeat-containing protein Oca3)
- tom70 (TOM complex subunit Tom70)
- snd2 (ENV10 family protein)
- SPOM_SPAC4H3.01 (DNAJ domain-containing protein type Caj1/Djp1)
- mtx2 (metaxin 1)
- oxa101 (translocase Oxa101)
- tim10 (Tim9-Tim10 complex subunit Tim10)
- get4 (protein Get4)
- sbh1 (translocon beta subunit Sbh1)
- emc3 (protein Emc3)
- emc5 (protein Emc5)
- SPOM_SPBC1271.05C (zf-AN1 type zinc finger protein, involved in ER membrane translocation)
- tom7 (mitochondrial TOM complex subunit Tom7)
- snd301 (pho88 family protein)
- get2 (GET complex subunit Get2)
- sec18 (secretory pathway protein Sec18)
- sec63 (translocation subcomplex subunit Sec63)
- cwg2 (geranylgeranyltransferase type 1 beta subunit Cwg2)
- sec66 (translocation subcomplex subunit Sec66)
- vps35 (retromer complex subunit Vps35)
